Compound: Estradiol hemisuccinate
Species: Homo sapiens
Database: Probes & Drugs

Targets (4):
- MAPT (microtubule associated protein tau): biochemical pActivity 5.0
- LMNA (lamin A/C): biochemical pActivity 5.45
- TGR: biochemical pActivity 4.35
- HIF1A (hypoxia inducible factor 1 subunit alpha): biochemical pActivity 5.3
